Set: TNK2
Species: Homo sapiens
Database: Harmonizome dataset Pathway Commons Protein-Protein Interactions
Description: tyrosine kinase, non-receptor, 2. This gene encodes a tyrosine kinase that binds Cdc42Hs in its GTP-bound form and inhibits both the intrinsic and GTPase-activating protein (GAP)-stimulated GTPase activity of Cdc42Hs. This binding is mediated by a unique sequence of 47 amino acids C-terminal to an SH3 domain. The protein may be involved in a regulatory mechanism that sustains the GTP-bound active form of Cdc42Hs and which is directly linked to a tyrosine phosphorylation signal transduction pathway. Several alternatively spliced transcript variants have been identified from this gene, but the full-length nature of only two transcript variants has been determined. [provided by RefSeq, Jul 2008] (NCBI Entrez Gene Database, 10188)
Link: http://www.ncbi.nlm.nih.gov/gene/10188
Set type: interacting protein
Association: protein-protein associations from low-throughput or high-throughput protein-protein interaction data
Measurement: association by data aggregation

Genes (676):
RPS10, PIGK, SERBP1, MCF2, DSP, HNRNPDL, SF3B3, EIF3F, PABPC1, TEC, LRRC59, RPL35A, EIF3J, TESK2, AIMP2, IKBKE, ZBTB16, RANGAP1, RPSA, NEK11, NEK9, SPTAN1, MTREX, SLC25A3, CSK,
S100A11, HSPA8, RPL10A, EIF3C, ATP2A2, KRT17, GRAMD1A, RRBP1, KRT7, PSMB1, MARK3, TAOK3, EIF3L, KRT1, IGF2BP3, AGRN, NCK1, PRKCSH, RACK1, IQGAP1, NQO2, RPL23A, STRAP, RPS24, ARSL,
ACVR2B, RPS18, CLTA, PUF60, PRPF8, THOC2, PTBP1, RPL17, RPL11, DCD, RPS9, BIN1, COL8A1, STK10, PRKAB2, RPS19, YWHAQ, ACOX1, HNRNPA1, MAPK9, MYL6, HSPD1, YES1, PSMA6, PSMC3,
NEDD4, RPS3A, FLNB, CSE1L, ULK3, CAMK2D, RPS8, SNRPE, KRT14, CAV1, GOLGB1, RPS6KA4, LARP1, FER, PLK4, SEZ6, STK4, RPL13, CSNK1E, TANK, H4C6, CALCOCO2, ALB, RPL5, PXN,
ABL2, CSPG4, LIMA1, BRD4, RPS7, RPL6, DYRK1A, CDC5L, JAK1, KRT2, MAP4K2, CAD, SNRPD3, NCK2, EIF2B3, RPS25, CBLB, PRKAA2, H1-1, HNRNPUL1, CLTC, BCR, RPL24, KRT16, EZR,
MAPK1, SNRPB2, RAN, RPL13A, CSNK2B, HSPB1, PSMC5, HIPK1, FRYL, EFTUD2, EFNB1, TNIK, MAPK6, PDGFRB, KRT5, KRT73, TMEM94, RPN1, TBK1, SMC4, G3BP1, PRKCA, FHL2, ADCK1, CAMK2G,
PTPN18, RBBP7, KRT6B, EIF3A, DYNC1LI2, SMURF1, GAPVD1, KRT13, PKP2, EIF4G1, HTATSF1, FLNA, UBA52, PSMD1, DARS1, ALK, MAPK14, IDS, NEDD4L, HSD17B4, TP53BP1, GAPDH, SYNJ1, NIP7, CDK3,
AHNAK, KAT8, EGFR, CAPRIN1, PRKAB1, HSPA5, RPL7A, DSC1, DYNC1LI1, AMPH, PKMYT1, PSMC1, CDK9, MAP3K3, RPS6KA2, GEMIN4, SFN, MATR3, NTRK3, RPS2, ACVR1, EPRS1, FASTKD4, TUBA1A, MARK2,
DNAJC13, PRKAG2, CBL, LSM14A, AIMP1, RUVBL1, DDX20, GRB2, PRKCB, HACD3, SGPL1, PRKD2, RASGEF1C, PDHA1, GYS1, PSMD11, POLR1A, RPS23, RBMX, KTN1, ALDOA, INPPL1, KRT9, RPS26, HNRNPM,
RPS28, ANP32A, LYN, RANBP2, SF3A1, TRIM29, PRKCD, LGALS3BP, MAPK8, DSG1, TUBB, JUP, PSMC6, DNAJA3, SIK2, PFKP, KRT80, MAPK10, EIF2AK4, LTK, KRT15, CLK1, KRT8, CDCP1, AFF4,
PSMD13, FLII, RPS3, RUVBL2, CHLSN, EIF3G, YBX1, CHMP2A, ALYREF, NTRK1, RPL4, CDK12, APOB, RPL18A, EEF1A1, BMX, CRK, PSMC2, DOK1, LMNA, CKAP4, DDR1, EP300, DNAJA1, RARS1,
CCNT1, HSP90AA1, CSNK1D, ZNF326, H2BC7, EEA1, MAP2K2, EWSR1, NLK, TUBB3, HNRNPK, FLG2, MARK4, LARS1, LAMB2, ACTB, TRIM28, RPLP0, CTNND1, RPS6, STAT3, GNL3, RPS16, AP2B1, PSMD4,
KIT, MAP1B, TUBA4A, COPA, SNRPA1, C2CD5, HCK, RPL19, PDHB, FUS, RPL14, CCT3, EPHB2, FAM120A, PEX19, DHX9, PSMC4, KRT10, HNRNPA2B1, STK16, TUBA1B, PRMT1, TMED9, DCK, TP53,
RPS21, CDK5, CDK13, NOP2, ADK, RPL30, PSMA2, DDX5, ITFG2, TNFRSF14, MERTK, ANXA2, LARP4B, IPO7, MAP4K5, HNRNPUL2, SNRNP40, SNRNP200, CAVIN1, PSMA4, RPL18, TMED2, PTK2, RPS5, SF3B2,
CDK2, CAMK2B, UBC, PRKCQ, HMGB1, PPL, CCT7, ILF3, XPOT, STAU1, EIF3D, COQ8A, BMPR1A, AXL, HNRNPR, EIF3E, SYK, MAP3K2, AURKA, STK3, ITGB4, FYN, ARAF, FGFR1, RPN2,
TPR, TMED10, YWHAZ, CTNNA1, SRRM2, EPHB1, XPO1, SIAH1, S100A9, CSNK1A1, SMC2, XRN2, PRKACA, TNK1, PHB1, SSB, PLEC, HNRNPL, PSMD2, TYK2, ABCD3, HRNR, EPHA2, LIMK2, KCNA5,
NPHP1, RAD50, PRPF4, H1-4, AAK1, RPL27A, POLR1C, CAT, SEC16A, SPEG, PABPC4, SPR, HNRNPC, PPIA, ARFGEF2, SRPK1, BTK, HNRNPA3, ACOT8, WWOX, ILF2, DNAJA2, KLB, CAMK1D, TUBA1C,
AR, TTN, TMX1, GANAB, DYNC1H1, QARS, PRKAA1, PRPF6, ACVR1B, MET, BMP2K, CCT2, ACTL6A, HSH2D, EPHB4, RPL12, ADAM28, RPL15, IGF2BP1, PSMA7, SLK, DNAJC10, DDX21, TFG, HNRNPF,
GTF2I, ELAVL1, SACK1H, MNAT1, GSK3A, ATP5F1B, RPS13, ATP5F1C, SF3B4, BCAR1, MLLT1, KARS1, RPLP1, TAOK1, BRAF, KRT4, XRCC6, HNRNPAB, PSMD12, PKM, EEF1D, ASAH1, GSN, SPTBN1, HSPA1B,
MAPK3, YWHAE, TUBB4B, ANAPC5, BAG3, RPL31, SIK3, RPS15A, RIPK2, BCAP31, SUB1, COPB1, MYH9, GSK3B, YBEY, SLC25A5, NAP1L1, FBXO22, CTTN, EIF3B, HSPA4, MARS1, EPPK1, PDPK1, DLAT,
SRP14, MAGI3, PTPRJ, RASGRF1, EPHA7, ATF2, HNRNPH1, RPS14, DDB1, FASN, NTRK2, PTPRC, RPL3, RPS20, RPS29, SYNCRIP, KRT78, MDN1, MRE11, KRT19, PRDX1, DYNC1I2, JAK2, UBB, HNRNPU,
ABL1, RPS6KA1, ATP5F1A, PRPF19, ATXN10, SNRPD2, PIM1, DLST, PDE4A, EIF2AK1, SF3B1, ATG16L1, CSNK1G3, GFPT1, KRT77, NAT10, HNRNPD, PTK2B, ENO1, EEF1G, HEBP1, MAP3K11, BCAR3, EIF3H, PSMB4,
NUMA1, DST, CDK1, ACTN4, WWP2, SLC3A2, DOK2, ACACA, GEMIN5, YWHAG, RPL8, NUAK1, PRKAG1, ECPAS, RPL37A, DHX15, ALPK3, COPE, ARG1, GAK, PAK4, GPRC5A, HDAC1, HSPA9, MLEC,
RPL23, RPS12, TBKBP1, MELK, NPM1, TCP1, CCT4, DCTPP1, RPS27, CDK7, VTI1B, MYBBP1A, NUCLEOLIN, BRD3, LYZ, WAS, PKN3, MVP, CSNK2A1, CALR, TGM3, TXN, SHC1, AZI2, S100A8,
NBR1, CDC42, RPS6KA6, PDIA4, ALDH3A2, SMARCA4, HECW1, UTRN, ANAPC7, CAMKK2, PKN1, GCN1, NSUN2, SRC, TNPO1, UPF1, SERPINB12, LIMK1, HSP90AB1, EIF3I, CCNH, ERBB2, KRT18, MSH6, PSMD3,
MARK1, KAT5, DYNLL1, CCT6A, KPNB1, RPL27, RPS4X, SURF4, TP73, SRP9, CSNK2A2, SIAH2, SFPQ, PKN2, WEE1, SNX9, EEF2, VCP, AP2M1, ATAD3B, TGFBR1, ANXA1, PAK2, AP2A1, PIP4K2C,
SQSTM1, HDAC6, IARS1, COPB2, SACK1A, DDOST, NONO, FABP4, HSP90B1, KRT6A, EXOSC10, RPL10, RPS11, PTPN12, HSPH1, PRKDC, STK33, MAP3K4, AURKB, RPL22, GRWD1, RPS6KA3, GOLGA2, SRSF5, ACOX3,
RPL7
